# AR (androgen receptor)

Organism: Homo sapiens
Source: ChEA3 tissue library, ovary
Content: genes co-expressed with the factor in samples of this tissue

Co-expressed genes (300):
SLCO2B1, RDH16, ILF2P1, HPN, PPARA, MASP2, SLC6A1, CHDH, ZBTB20, ABCC6, ACVR2B, RORC, FGA, TF, APOA1, SERPINA3, VTN, SLC27A5, RFX3, GPLD1, APOA2, CPN2, PTP4A3, APOB, FGL1,
ABAT, ITIH3, GC, SLC28A1, UPB1, INHBC, C8A, C8B, SERPINC1, BDH1, YPEL2, CYP2E1, EPHX2, AOC4P, ITIH4, ADH1B, F2, AGT, SLC25A47, ITIH1, ORM1, MC4R, CLNS1AP1, ALDOB, SERPINA4,
PCK1, PNPLA7, A1BG, SULT2A1, CYP27A1, CYP2C8, MAT1A, HPX, KNG1, ASGR1, CYP4A11, ADRA1A, TFR2, RP11-188C12.2, TRAPPC9, CYP8B1, IGFBP5, SAMD12, SLC13A5, AHSG, PAH, HSD17B6, C2, RBP4, RP11-123N4.4,
GSAP, AGO3, FGG, ADH1A, SERPINA1, ALB, GTF2IRD2, CYP2A6, APOH, PLG, IRGQ, SERPINF2, AGXT, ALDH1L1, TIPE1, ACOX2, TTR, AMBP, UGT2B4, LYNX1, LDLRAD4, SLC2A2, CYP4F2, SLC38A3, APCS,
PON3, CDKL1, C8G, EPPK1, DHODH, MYO7A, AGO2, N4BP2L2, SERPINA6, INO80C, SMLR1, NFIA, ASGR2, APOC3, ADH4, RAB6C, CDHR5, F9, FTCD, PON1, AZGP1, HMBOX1, CYP3A5, CYP2C9, CFHR3,
LRP1, BHMT, H6PD, ARG1, FMO3, G6PC1, MASP1, HPD, PROC, SMARCA2, DOP1B, UCN2, PLEKHA3, CLEC4G, HPR, FRK, AMN, FAM20A, GPT, AOPEP, APOC2, HAAO, APOA5, ALDH4A1, APOC4-APOC2,
PHC3, TKFC, KANK1, TMPRSS6, APOC1, SLC22A7, EFCC1, KMT2C, ACOX1, ORM2, FGB, SEMA6D, GPD1, CYP1A2, C4BPA, MTSS1, BHMT2, AKR1D1, ABCG8, ZNF566, HNRNPDLP2, PZP, RP5-966M1.6, AC092610.12, KLKB1,
INSYN1, ADH1C, KCNE4, HAO1, HGFAC, ZNF793, FCRL2, ZC3H6, HLF, ACSM2B, RBP5, ACTR3C, BGN, KDM7A, SERPINA7, MTATP8P2, CTD-2535L24.2, DNASE1L3, ZFYVE26, F7, C3P1, DEPDC5, ADH6, CPN1, CETP,
TAT, PGLYRP2, DPYS, SLCO1B1, AGMAT, NR1I3, TTC7B, ZKSCAN1, F11, SPATA13, APOF, STAG3L5P, GDF2, INPP5B, MBL2, COLEC11, CYP2D6, HRG, C4B_2, N4BP2L1, TCF4, ADAMTS13, GCGR, STAB1, CFHR4,
RP11-162P23.2, ACSM2A, ALDH2, ANGPTL3, SARDH, PROX1, ZNF814, AFM, MLXIPL, RP11-12A20.4, PLXNB1, TMEM140, TRPV1, ARHGEF10L, DLEC1, C4B, ZNF264, CYP2B6, C4A, VSTM4, ANKRD44, HABP2, TNRC6B, CD5L, SERPINA11,
LECT2, CFHR5, APOE, F10, RPL14P1, PARP10, PSD4, IGF2, MPIG6B, CDCA4P1, FABP1, CFHR1, MARF1, SEC16B, NRBP2, TTPA, HJV, ASXL3, ADAMTSL2, MXD4, FTO, AC108059.4, TMEM176B, HNRNPA3P1, SLC22A1,
RP11-341D18.5, MTCO3P40, GLS2, INS-IGF2, MLANA, UPP2, ENPEP, A1CF, RP11-646E18.3, TRPS1, NPC1L1, DNAJC19P8, SUMO2P1, LBP, RP11-173G21.1, HAMP, ACBD7, SFR1P1, MOGAT2, ANKRD36BP2, PRELP, SERPINB13, ANGPTL6, LRRC37A7P, AC005086.2
